# cortical cytoskeleton

Organism: Sus scrofa
Source: Gene Ontology annotations
Aspect: cellular component
Evidence codes: IBA biological aspect of ancestor; IEA electronic annotation

The portion of the cytoskeleton that lies just beneath the plasma membrane.

Genes annotated directly (2):
- GYPC (glycophorin C): is active in, IBA | located in, IEA
- CAPZA3 (capping actin protein of muscle Z-line subunit alpha 3): is active in, IBA | located in, IEA

Genes annotated directly: located in, IEA (13):
- NOS2 (nitric oxide synthase 2)
- TMOD1 (tropomodulin 1)
- SPTAN1 (spectrin alpha, non-erythrocytic 1)
- TRPC4 (transient receptor potential cation channel subfamily C member 4)
- MYH9 (myosin heavy chain 9)
- DMTN (dematin actin binding protein)
- SPTBN5 (spectrin beta, non-erythrocytic 5)
- CTTN (cortactin)
- SLC4A1 (solute carrier family 4 member 1)
- SPTA1 (spectrin alpha, erythrocytic 1)
- CAPZB (capping actin protein of muscle Z-line subunit beta)
- SPTBN1 (spectrin beta, non-erythrocytic 1)
- ACTB (actin beta)

Genes annotated directly: is active in, IBA (5):
ARPC5, CAPZA1, A0A287B522, CAPZA2, ARPC5L

Further genes annotated to more specific terms (53):
VCL, GMFB, TMC2, IQGAP1, SAMD14, FLOT1, ACTN3, SHROOM4, SNX9, KNCN, SLC2A1, RSL1D1, HIP1R, DSTN, LANCL2, CDH2, SHROOM2, LASP1, DLC1, MYZAP, A0A8W4FE76, SHROOM1, SPTB, EEF1A1, LLGL2,
KRT19, ACTN2, PJVK, MYRIP, MISP, MYO1A, HCLS1, RTKN, BSN, PLEKHH2, DBNL, SPTBN4, CORO1A, MYH2, NF2, CIB2, PLS1, CDH1, COTL1, NUMA1, MED28, CAP1, RAPGEF3, FLOT2, FCHSD1,
PPP1R9B, HIP1, SPTBN2

Identifier: GO:0030863
Parent terms: is a cytoskeleton; part of cell cortex
Child terms with annotated genes: cortical actin cytoskeleton (57); cortical microtubule cytoskeleton (1); cytoskeleton of presynaptic active zone (1)
